# ARRB1 (arrestin beta 1) (part 1 of 2)

Organism: Homo sapiens
Source: TFLink, small- and large-scale evidence

Targets (7006):
AAAS AACS AAGAB AAMDC AANAT AAR2 AARS1 AARS2 AARSD1 AASDH AASDHPPT AASS AATF ABCA13 ABCA2 ABCA3 ABCA5 ABCB10 ABCB8 ABCB9 ABCC10 ABCC4 ABCC5 ABCD3 ABCD4
ABCE1 ABCF1 ABCF2 ABCF3 ABCG4 ABHD1 ABHD10 ABHD12 ABHD13 ABHD14A ABHD14A-ACY1 ABHD14B ABHD16A ABHD18 ABHD3 ABHD4 ABHD5 ABI1 ABI2 ABITRAM ABL1 ABLIM1 ABR ABRAXAS2 ABT1
ABTB2 ACAD10 ACAD11 ACAD8 ACAD9 ACADL ACADS ACADSB ACADVL ACAP2 ACAP3 ACAT1 ACBD3 ACBD4 ACBD5 ACBD6 ACBD7 ACCS ACER2 ACIN1 ACKR2 ACLY ACO1 ACO2 ACOT13
ACOX3 ACP1 ACP2 ACP6 ACSF3 ACSL3 ACSL4 ACSM3 ACTB ACTMAP ACTN4 ACTR10 ACTR1A ACTR2 ACTR3 ACTR8 ACVR1B ACVR2B ACYP1 ACYP2 ADAM10 ADAM17 ADAM22 ADAMTS17 ADAMTS5
ADAMTS6 ADAP2 ADAR ADARB2 ADAT1 ADAT2 ADAT3 ADCK1 ADD1 ADGRF1 ADGRF3 ADGRG6 ADGRV1 ADH5 ADHFE1 ADIG ADIPOR2 ADK ADNP ADO ADORA2A ADPGK ADPRM ADPRS ADRA1A
ADRA2A ADRB1 ADSS2 AEBP2 AFDN AFF1 AFF3 AFF4 AFG1L AFG2B AFG3L2 AFMID AFTPH AGA AGAP3 AGBL2 AGBL3 AGBL5 AGFG1 AGGF1 AGK AGL AGO1 AGO3 AGO4
AGPAT1 AGPAT5 AGPS AGTPBP1 AGTRAP AHCTF1 AHCYL1 AHCYL2 AHDC1 AHI1 AHSA1 AHSA2P AIDA AIG1 AIMP1 AIRIM AK1 AKAP1 AKAP10 AKAP13 AKAP3 AKAP7 AKAP8L AKAP9 AKIP1
AKIRIN1 AKR1A1 AKT2 ALAD ALCAM ALDH16A1 ALDH18A1 ALDH1A2 ALDH1A3 ALDH1B1 ALDH1L1 ALDH3A2 ALDH3B2 ALDH5A1 ALDH6A1 ALDOA ALDOC ALG1 ALG10 ALG10B ALG11 ALG14 ALG2 ALG3 ALG5
ALG6 ALKBH1 ALKBH2 ALKBH3 ALKBH4 ALKBH8 ALMS1 ALS2 AMACR AMBRA1 AMD1 AMDHD1 AMDHD2 AMN1 AMPD3 AMZ2 ANAPC1 ANAPC10 ANAPC13 ANAPC16 ANAPC2 ANAPC4 ANAPC5 ANAPC7 ANGEL1
ANGEL2 ANGPTL4 ANGPTL6 ANK3 ANKAR ANKEF1 ANKFY1 ANKHD1 ANKHD1-EIF4EBP3 ANKIB1 ANKMY2 ANKRA2 ANKRD10 ANKRD11 ANKRD12 ANKRD13A ANKRD13C ANKRD13C-DT ANKRD17 ANKRD2 ANKRD22 ANKRD23 ANKRD24 ANKRD26 ANKRD29
ANKRD31 ANKRD34A ANKRD37 ANKRD39 ANKRD40 ANKRD40CL ANKRD42 ANKRD46 ANKRD54 ANKRD6 ANKRD62 ANKRD7 ANKS1A ANKS1B ANO10 ANO3 ANO5 ANO6 ANO7 ANO8 ANP32E ANTXR2 ANXA2 ANXA2R ANXA6
AOPEP AP1AR AP1B1 AP1G1 AP1G2 AP1S1 AP1S3 AP2A1 AP2A2 AP2B1 AP3B1 AP3M2 AP3S2 AP4B1 AP4E1 AP4M1 AP4S1 AP5M1 AP5S1 AP5Z1 APAF1 APBA1 APBA3 APBB2 APBB3
APC APEH APEX1 APH1A API5 APIP APLF APMAP APOL2 APOLD1 APOOL APP APPBP2 APPL1 APPL2 APTX AQR AR ARB2A ARCN1 AREL1 ARF1 ARF3 ARF4 ARF6
ARFGAP1 ARFGAP3 ARFGEF2 ARFGEF3 ARFIP1 ARFIP2 ARFRP1 ARG2 ARGLU1 ARHGAP1 ARHGAP11B ARHGAP12 ARHGAP18 ARHGAP19 ARHGAP21 ARHGAP22 ARHGAP24 ARHGAP26 ARHGAP28 ARHGAP44 ARHGAP9 ARHGDIA ARHGEF1 ARHGEF12 ARHGEF17
ARHGEF37 ARHGEF38 ARHGEF39 ARHGEF6 ARHGEF7 ARID1A ARID1B ARID2 ARID3B ARID3C ARID4A ARID4B ARID5B ARIH1 ARIH2 ARK2C ARK2N ARL1 ARL13B ARL14EP ARL2 ARL2-SNX15 ARL2BP ARL3 ARL4A
ARL4D ARL5A ARL5B ARL6 ARL6IP1 ARL6IP4 ARL6IP5 ARL6IP6 ARL8B ARLN ARMC1 ARMC10 ARMC2 ARMC7 ARMC9 ARMCX3 ARMH3 ARMH4 ARNT ARPC1A ARPC2 ARPC3 ARPC5 ARPP19 ARRB2
ARRDC3 ARSJ ARSK ART3 ARV1 ASAH2B ASAP3 ASB13 ASB3 ASB6 ASB7 ASB8 ASCC1 ASCC2 ASCC3 ASDURF ASF1A ASF1B ASH1L ASL ASNS ASNSD1 ASPH ASRGL1 ASXL1
ASXL2 ATAD1 ATAD2 ATAD2B ATAD3A ATAD3B ATAD5 ATF1 ATF2 ATF3 ATF6 ATF7 ATF7-NPFF ATG10 ATG14 ATG16L1 ATG16L2 ATG3 ATG4A ATG4B ATG4C ATG5 ATG7 ATIC ATL1
ATL2 ATM ATN1 ATOSA ATOSB ATP10D ATP13A1 ATP13A3 ATP13A4 ATP1A1 ATP1B3 ATP23 ATP2A2 ATP2B1 ATP2B4 ATP2C1 ATP2C2 ATP5F1A ATP5F1B ATP5F1C ATP5F1D ATP5IF1 ATP5MC1 ATP5MC2 ATP5MC3
ATP5ME ATP5MF ATP5MF-PTCD1 ATP5MJ ATP5MK ATP5PD ATP5PF ATP5PO ATP6V0A1 ATP6V0B ATP6V0D1 ATP6V0E1 ATP6V0E2 ATP6V1A ATP6V1B2 ATP6V1C1 ATP6V1C2 ATP6V1D ATP6V1E1 ATP6V1F ATP6V1G1 ATP6V1G2 ATP6V1G2-DDX39B ATP6V1H ATP8B1
ATP9A ATP9B ATPAF1 ATPAF2 ATR ATRIP ATRN ATXN1 ATXN10 ATXN1L ATXN2 ATXN2L ATXN3 ATXN7L1 ATXN7L3B AUP1 AURKA AURKAIP1 AUTS2 AVL9 AVPI1 AXL AZGP1 AZI2 AZIN2
B2M B3GALNT2 B3GAT3 B3GNT4 B4GALNT2 B4GALT3 B4GALT4 B4GALT7 B4GAT1 B9D1 BABAM2 BACE1 BACH1 BAG2 BAG5 BAG6 BAHCC1 BAIAP2 BAIAP2L1 BANF1 BANP BAP1 BAP18 BARD1 BARHL1
BASP1 BAX BAZ1B BAZ2A BAZ2B BBLN BBOF1 BBS1 BBS10 BBS4 BBS5 BBS7 BCAP29 BCAR3 BCAS2 BCAS3 BCCIP BCDIN3D BCKDHA BCKDHB BCL10 BCL11A BCL2 BCL2L1 BCL2L11
BCL2L13 BCL2L2 BCL3 BCL6 BCL7B BCL7C BCL9 BCLAF1 BCO1 BCR BDP1 BECN1 BEND3 BEST3 BET1 BET1L BFSP1 BHLHE41 BICD1 BICDL1 BICRAL BIN1 BIRC2 BIRC3 BIRC5
BIRC6 BKGD BLM BLNK BLOC1S1 BLOC1S2 BLOC1S4 BLOC1S5 BLOC1S5-TXNDC5 BLOC1S6 BLTP1 BLTP2 BLVRB BLZF1 BMF BMP2K BMPR2 BMS1 BNIP1 BNIP2 BNIP3 BNIP3L BOD1 BOD1L1 BOLA1
BORA BORCS5 BORCS7 BORCS7-ASMT BORCS8 BPGM BPHL BPNT1 BPNT2 BPTF BRAF BRAP BRCA1 BRCA2 BRCC3 BRD10 BRD3OS BRD4 BRD8 BRF1 BRF2 BRI3 BRIP1 BRIX1 BRK1
BRME1 BRMS1 BRMS1L BROX BRPF1 BRSK1 BRSK2 BRWD3 BSDC1 BSG BTAF1 BTBD1 BTBD10 BTBD18 BTBD19 BTBD3 BTBD6 BTBD7 BTD BTF3 BTF3L4 BTG1 BTK BTN1A1 BTRC
BUB1 BUB1B BUB3 BUD13 BUD23 BYSL BZW2 C10orf53 C11orf24 C11orf65 C11orf68 C11orf71 C12orf43 C12orf76 C13orf46 C15orf40 C15orf61 C16orf46 C17orf100 C17orf75 C18orf21 C18orf32 C18orf54 C19orf44 C19orf47
C19orf53 C1D C1orf105 C1orf174 C1orf21 C1orf232 C1orf50 C1orf52 C1orf53 C1orf56 C1orf74 C1QBP C1QTNF1 C1QTNF9B C1S C21orf91 C22orf23 C22orf46P C2CD2L C2CD3 C2CD5 C2orf15 C2orf42 C2orf68 C2orf69
C2orf76 C3orf80 C4orf33 C4orf36 C4orf46 C4orf51 C5orf15 C5orf24 C6orf120 C6orf136 C6orf52 C6orf62 C6orf89 C8orf33 C8orf44 C8orf48 C8orf76 C9orf40 C9orf43 C9orf72 C9orf78 CA2 CA8 CAAP1 CAB39
CAB39L CABCOCO1 CABIN1 CACHD1 CACNA1S CACNA2D1 CACNA2D4 CACNB2 CACNB3 CACTIN CACUL1 CACYBP CAD CADM1 CADPS2 CAGE1 CALCB CALCOCO1 CALCOCO2 CALD1 CALHM2 CALM1 CALM2 CALM3 CALR
CALR3 CALU CAMK2D CAMKMT CAMLG CAMSAP1 CAMSAP2 CAMTA2 CAND1 CANT1 CANX CAP1 CAPN10 CAPN2 CAPN7 CAPNS1 CAPRIN1 CAPRIN2 CAPS2 CAPZA1 CAPZA2 CAPZB CARD14 CARD8 CARM1
CARMIL3 CARNMT1 CARS2 CASC3 CASK CASKIN2 CASP2 CASP7 CASP8 CASP9 CASZ1 CAT CATSPERD CATSPERE CATSPERT CAV2 CBFA2T2 CBFA2T3 CBFB CBLC CBLL1 CBLN3 CBR1 CBR4 CBX1
CBX3 CBX6 CC2D1A CC2D1B CC2D2B CCAR1 CCAR2 CCBE1 CCDC107 CCDC117 CCDC12 CCDC121 CCDC124 CCDC125 CCDC126 CCDC127 CCDC13 CCDC134 CCDC138 CCDC14 CCDC142 CCDC148 CCDC15 CCDC150 CCDC159
CCDC163 CCDC171 CCDC174 CCDC18 CCDC183 CCDC186 CCDC191 CCDC200 CCDC25 CCDC28A CCDC30 CCDC32 CCDC34 CCDC38 CCDC43 CCDC47 CCDC51 CCDC57 CCDC59 CCDC66 CCDC68 CCDC7 CCDC77 CCDC78 CCDC82
CCDC83 CCDC85B CCDC86 CCDC87 CCDC88A CCDC90B CCDC93 CCDC97 CCDC9B CCKBR CCM2 CCNA2 CCNB1 CCNB2 CCNC CCNDBP1 CCNE2 CCNH CCNI CCNK CCNL1 CCNL2 CCNT1 CCNT2 CCNYL1
CCP110 CCS CCSER2 CCT2 CCT3 CCT4 CCT6A CCT6B CCT7 CCT8 CD164 CD274 CD300LG CD46 CD47 CD58 CD59 CD72 CDADC1 CDC123 CDC16 CDC20B CDC23 CDC25B CDC25C
CDC26 CDC27 CDC37L1 CDC42 CDC42BPA CDC42EP4 CDC42SE1 CDC50A CDC50B CDC5L CDC6 CDC7 CDC73 CDCA2 CDCA3 CDCA5 CDCA7L CDCA8 CDH1 CDH24 CDHR3 CDIN1 CDIP1 CDIPT CDK11A
CDK12 CDK13 CDK19 CDK3 CDK4 CDK5R1 CDK5RAP1 CDK7 CDK8 CDKAL1 CDKL1 CDKL3 CDKN1C CDKN2AIP CDKN2B CDKN2C CDKN2D CDKN3 CDNF CDON CDPF1 CDS1 CDS2 CDV3 CDX1
CEBPE CECR2 CELF1 CELF2 CELF6 CEMIP2 CEMP1 CENATAC CENPB CENPBD1P CENPE CENPF CENPK CENPL CENPM CENPO CENPP CENPQ CENPS CENPT CENPU CENPW CEP104 CEP120 CEP126
CEP135 CEP152 CEP162 CEP170B CEP19 CEP192 CEP20 CEP250 CEP290 CEP295 CEP350 CEP43 CEP44 CEP57 CEP57L1 CEP63 CEP68 CEP70 CEP76 CEP78 CEP83 CEP85 CEP97 CEPT1 CERS4
CERS5 CERT1 CES2 CETN2 CETN3 CFAP20 CFAP210 CFAP221 CFAP251 CFAP276 CFAP298 CFAP298-TCP10L CFAP36 CFAP410 CFAP418 CFAP43 CFAP52 CFAP54 CFAP61 CFAP68 CFAP69 CFAP91 CFAP92 CFAP96 CFAP99
CFDP1 CFL2 CFTR CGAS CGGBP1 CGREF1 CGRRF1 CHAC2 CHAF1A CHAF1B CHAMP1 CHCHD1 CHCHD2 CHCHD3 CHCHD6 CHCT1 CHD1 CHD1L CHD2 CHD6 CHD8 CHD9 CHDH CHEK2 CHERP
CHIC2 CHKA CHLSN CHML CHMP1B CHMP2B CHMP3 CHMP4B CHMP7 CHORDC1 CHPF2 CHPT1 CHRAC1 CHRM3 CHRNA7 CHST14 CHST3 CHSY1 CHSY3 CHTOP CHURC1 CHURC1-FNTB CIAO1 CIAO2A CIAO2B
CIAO3 CIAPIN1 CIART CIB1 CIB4 CIC CILK1 CIMAP1C CIMAP3 CIMIP6 CIP2A CIPC CIRSR CISD1 CISD2 CIT CITED2 CKAP2 CKAP5 CKLF CKLF-CMTM1 CKMT2 CKS2 CLASP1 CLASP2
CLBA1 CLCC1 CLCN2 CLCN3 CLCN6 CLCN7 CLDN1 CLDN12 CLDN16 CLDN25 CLDND1 CLEC16A CLGN CLHC1 CLIC4 CLINT1 CLIP3 CLK1 CLK2 CLK3 CLN3 CLN5 CLN6 CLN8 CLP1
CLPS CLPTM1L CLPX CLSPN CLTA CLTB CLUH CMC1 CMC2 CMC4 CMIP CMSS1 CMTM1 CMTM4 CMTR1 CMTR2 CNBD2 CNBP CNDP2 CNEP1R1 CNGA4 CNIH1 CNIH3 CNIH4 CNN3
CNOT1 CNOT10 CNOT11 CNOT4 CNOT7 CNOT8 CNOT9 CNPPD1 CNPY1 CNPY2 CNST CNTD1 CNTLN CNTNAP2 CNTRL COA1 COA3 COA4 COA5 COA6 COA7 COA8 COASY COG2 COG4
COG5 COG6 COG7 COG8 COIL COMMD1 COMMD10 COMMD2 COMMD3 COMMD3-BMI1 COMMD6 COMMD8 COMMD9 COMTD1 COPA COPB1 COPB2 COPG1 COPG2 COPS2 COPS3 COPS4 COPS5 COPS7A COPS7B
COPS8 COPZ1 COQ10A COQ10B COQ4 COQ5 COQ7 COQ9 CORO1C CORO7 COX11 COX14 COX15 COX16 COX17 COX18 COX19 COX20 COX4I1 COX5A COX5B COX6A1 COX6C COX7A2 COX7C
COX8A COXFA4 CP CPAP CPB1 CPE CPEB1 CPEB2 CPEB3 CPEB4 CPLANE1 CPNE1 CPNE3 CPNE4 CPNE8 CPOX CPS1 CPSF1 CPSF2 CPSF3 CPSF4 CPSF6 CPSF7 CRACD CRACR2A
CRADD CRAMP1 CRBN CRCP CREB1 CREB3 CREB3L4 CREBBP CREBL2 CREG1 CRELD1 CREM CRKL CRLF3 CRLS1 CRNKL1 CROCC CROT CRTAP CRTC1 CRY1 CRY2 CRYBG1 CRYBG3 CRYL1
CRYZ CRYZL1 CSAD CSDE1 CSE1L CSF3 CSH2 CSK CSNK1A1 CSNK1A1L CSNK1E CSNK1G1 CSNK2A1 CSPP1 CSRNP2 CSTF1 CSTF2 CSTF2T CSTPP1 CTBS CTC1 CTDNEP1 CTDP1 CTDSP1 CTDSPL
CTDSPL2 CTF1 CTH CTNNB1 CTNNBIP1 CTNNBL1 CTNND1 CTNND2 CTPS1 CTR9 CTRB1 CTSA CTSB CTSC CTSL CTU1 CTU2 CUEDC1 CUEDC2 CUL2 CUL3 CUL4A CUL5 CUL7 CUL9
CUTA CUTC CUX1 CWC15 CWC25 CWC27 CWF19L1 CWF19L2 CXXC1 CXXC5 CYB561A3 CYB561D2 CYB5A CYB5B CYB5D1 CYB5D2 CYB5R4 CYB5R5 CYBC1 CYC1 CYCS CYLD CYP1B1 CYP20A1 CYP2J2
CYP2R1 CYP3A43 CYP46A1 CYP4B1 CYP51A1 CYREN CYSTM1 CYTH1 CYTIP DAAM1 DAB1 DAB2IP DACT3 DAD1 DAGLA DAGLB DALRD3 DAO DAP3 DAPK3 DARS2 DAXX DBF4 DBF4B DBI
DBNL DBP DBR1 DBT DCAF1 DCAF11 DCAF12 DCAF13 DCAF16 DCAF17 DCAF5 DCAF6 DCAF8 DCAKD DCBLD2 DCDC2 DCK DCLRE1A DCLRE1B DCP1A DCP1B DCP2 DCPH1 DCTD DCTN2
DCTN5 DCTN6 DCUN1D1 DCUN1D2 DCUN1D5 DCXR DDB1 DDI2 DDIT4 DDX1 DDX18 DDX19A DDX19B DDX21 DDX23 DDX25 DDX27 DDX28 DDX31 DDX39A DDX39B DDX3X DDX41 DDX42 DDX46
DDX47 DDX51 DDX52 DDX54 DDX55 DDX56 DECR1 DEDD DEDD2 DEF8 DELE1 DEMA1 DENND2B DENND2C DENND4A DENND4C DENND5A DENND6A DENR DEPDC1 DEPDC1B DEPDC4 DEPTOR DERA DERL1
DERL2 DESI1 DESI2 DET1 DEXI DFFA DFFB DGCR8 DGKD DGKE DGLUCY DGUOK DHDDS DHDH DHFR2 DHODH DHRS1 DHRS13 DHRS4 DHRS7 DHTKD1 DHX15 DHX29 DHX30 DHX33
DHX34 DHX35 DHX36 DHX37 DHX40 DHX57 DHX58 DHX8 DHX9 DIABLO DIAPH1 DICER1 DIDO1 DIMT1 DIP2A DIP2B DIP2C DIPK2A DIRAS2 DIS3 DIS3L2 DISC1 DISP1 DKC1 DLAT
DLD DLEU1 DLG1 DLG2 DLG4 DLG5 DLST DMAC2L DMAP1 DMGDH DMTF1 DMXL1 DMXL2 DNAAF1 DNAAF10 DNAAF19 DNAAF2 DNAAF3 DNAAF4 DNAAF5 DNAAF8 DNAAF9 DNAH11 DNAH14 DNAH3
DNAH6 DNAH7 DNAI1 DNAI4 DNAI7 DNAJA1 DNAJA2 DNAJA3 DNAJB1 DNAJB11 DNAJB12 DNAJB13 DNAJB2 DNAJB4 DNAJB9 DNAJC1 DNAJC10 DNAJC11 DNAJC13 DNAJC14 DNAJC16 DNAJC17 DNAJC19 DNAJC2 DNAJC24
DNAJC25 DNAJC25-GNG10 DNAJC27 DNAJC3 DNAJC30 DNAJC5 DNAJC5B DNAJC7 DNAJC8 DNAL1 DNASE1 DNASE1L1 DNASE2 DNER DNHD1 DNM1 DNM1L DNM3 DNMT1 DNMT3A DNPH1 DNTTIP1 DNTTIP2 DOCK4 DOHH
DOK7 DOLK DONSON DOP1A DOP1B DORIP1 DPAGT1 DPCD DPF2 DPH1 DPH3 DPH5 DPH6 DPH7 DPM1 DPM3 DPP8 DPP9 DPY19L3 DPY19L4 DPY30 DPYSL3 DR1 DRAM1 DRAM2
DRAP1 DRC10 DRC9 DRG1 DRG2 DSCC1 DSE DSN1 DSP DST DSTYK DTD1 DTD2 DTL DTNBP1 DTWD1 DTWD2 DTX3L DTYMK DUS1L DUS2 DUS3L DUS4L DUSP1 DUSP11
DUSP12 DUSP18 DUSP19 DUSP23 DUSP26 DUSP6 DVL2 DYNC1H1 DYNC1I1 DYNC1I2 DYNC1LI1 DYNC1LI2 DYNC2H1 DYNC2I1 DYNC2I2 DYNC2LI1 DYNLL1 DYNLRB1 DYNLRB2 DYNLT1 DYNLT2 DYNLT2B DYNLT3 DYNLT4 DYRK1A
DYRK1B DYRK3 DYRK4 DZANK1 DZIP3 E2F3 E2F5 E2F7 E4F1 EAF2 EAPP EBAG9 EBPL ECD ECE2 ECH1 ECHDC2 ECI1 ECI2 ECSIT ECT2 EDC3 EDEM2 EDEM3 EDF1
EDN2 EDRF1 EEA1 EED EEF1A1 EEF1AKMT1 EEF1AKMT2 EEF1AKMT3 EEF1AKMT4 EEF1AKMT4-ECE2 EEF1B2 EEF1G EEF2K EEFSEC EEIG2 EEPD1 EFCAB12 EFCAB13 EFCAB14 EFCAB7 EFEMP2 EFHB EFHC1 EFHD1 EFNB1
EFNB2 EFTUD2 EGR1 EHHADH EHMT1 EI24 EID1 EID2 EID2B EID3 EIF1 EIF1AD EIF1B EIF2A EIF2AK1 EIF2AK4 EIF2B1 EIF2B2 EIF2B3 EIF2B4 EIF2B5 EIF2D EIF2S1 EIF2S2 EIF3A
EIF3B EIF3D EIF3F EIF3G EIF3H EIF3J EIF3K EIF3L EIF3M EIF4A1 EIF4A2 EIF4A3 EIF4B EIF4E2 EIF4E3 EIF4EBP2 EIF4EBP3 EIF4ENIF1 EIF4G1 EIF4G2 EIF4H EIF5 EIF5A EIF5A2 EIF5B
EIPR1 ELAC1 ELANE ELAPOR1 ELAVL2 ELF1 ELF2 ELK4 ELL ELL2 ELL3 ELMO1 ELMOD2 ELMOD3 ELOA ELOC ELOF1 ELOVL2 ELOVL7 ELP1 ELP2 ELP3 ELP4 ELP5 ELP6
EMC1 EMC10 EMC2 EMC3 EMC4 EMC7 EMC8 EMC9 EME1 EME2 EMG1 EML4 EML5 EML6 EMP3 EMSY ENDOG ENDOV ENG ENGASE ENKD1 ENKUR ENOPH1 ENOX2 ENPP3
ENPP4 ENTPD4 ENTPD5 ENTPD6 ENTPD7 ENTREP3 ENY2 EOLA2 EP300 EP400 EP400P1 EPB41L4A EPB41L5 EPC1 EPG5 EPHA3 EPHA6 EPHB2 EPHB6 EPHX2 EPHX4 EPM2AIP1 EPN1 EPN2 EPN3
EPRS1 EPS15 EPS15L1 EPS8 ERAL1 ERAP1 ERBB2 ERCC1 ERCC4 ERCC5 ERCC6 ERCC6L2 ERCC8 ERG28 ERGIC1 ERGIC2 ERGIC3 ERH ERI1 ERI2 ERLEC1 ERLIN1 ERLIN2 ERMAP ERMARD
ERMN ERMP1 ERN1 ERO1A ERO1B ERP29 ERP44 ERRFI1 ERVK3-1 ESCO1 ESCO2 ESD ESF1 ESRP1 ESS2 ESYT1 ESYT3 ETF1 ETFB ETFDH ETFRF1 ETNK1 ETNK2 ETNPPL ETV1
ETV3 ETV4 ETV5 EVA1C EVPL EWSR1 EXD1 EXD2 EXO1 EXO5 EXOC1 EXOC2 EXOC4 EXOC5 EXOC6B EXOC7 EXOC8 EXOG EXOSC1 EXOSC10 EXOSC2 EXOSC3 EXOSC4 EXOSC5 EXOSC6
EXOSC8 EXOSC9 EXT2 EXTL2 EXTL3 EYA3 EZH1 EZH2 EZR F2 F2RL1 F3 F5 F8 FAABTP FAAH FAAH2 FAAP20 FADS1 FADS2 FAF1 FAHD1 FAHD2A FAIM FAM107B
FAM110A FAM111A FAM114A2 FAM117B FAM124A FAM133B FAM13A FAM13C FAM149B1 FAM151B FAM156A FAM161A FAM161B FAM162A FAM168A FAM168B FAM174A FAM180A FAM182B FAM185A FAM187A FAM193A FAM199X FAM204A FAM216A
FAM217B FAM218A FAM219A FAM220A FAM221A FAM222B FAM227A FAM227B FAM228B FAM229B FAM234A FAM24B FAM3C FAM43A FAM47E FAM53A FAM53C FAM76A FAM76B FAM81A FAM89B FAM8A1 FAM91A1 FAN1 FANCA
FANCB FANCC FANCD2 FANCE FANCG FANCI FANCL FANCM FAR2 FARS2 FARSA FASTK FASTKD1 FASTKD2 FASTKD3 FASTKD4 FASTKD5 FAU FBF1 FBL FBRS FBXL12 FBXL13 FBXL14 FBXL16
FBXL17 FBXL5 FBXL9P FBXO15 FBXO21 FBXO22 FBXO25 FBXO28 FBXO31 FBXO32 FBXO33 FBXO34 FBXO38 FBXO4 FBXO41 FBXO42 FBXO45 FBXO46 FBXO47 FBXO5 FBXO7 FBXW11 FBXW2 FBXW7 FBXW8
FBXW9 FCF1 FCGRT FCHO2 FCSK FDFT1 FDPS FDX1 FDXACB1 FECH FEM1A FEM1B FEM1C FER FERMT2 FERRY3 FGD4 FGD6 FGF1 FGFR1 FGFR1OP2 FGFR4 FGGY FHIP1A FHIP1B
FIBP FIGN FIGNL1 FIP1L1 FIRRM FIS1 FITM2 FIZ1 FKBP10 FKBP14 FKBP15 FKBP1A FKBP3 FKBP4 FKBP5 FKBP7 FKBP9 FKTN FLCN FLRT3 FLT3 FLT3LG FLVCR1 FLVCR2 FLYWCH1
FLYWCH2 FMC1 FMNL2 FMO4 FMO5 FN1 FN3K FNBP1 FNBP1L FNBP4 FNDC3B FNIP1 FNTA FNTB FOLH1 FOSL2 FOXA3 FOXI3 FOXJ2 FOXJ3 FOXK2 FOXM1 FOXN2 FOXN3 FOXO3
FOXRED2 FPGT FRA10AC1 FRAT1 FRAT2 FRG1 FRMD4B FRMD5 FRS2 FRS3 FSAF1 FSCN2 FSD1L FSIP1 FST FTCDNL1 FTO FUBP1 FUCA1 FUCA2 FUNDC1 FUNDC2 FUS FUT8 FUZ
FXR1 FXR2 FYN FYRD1 FYTTD1 FZD3 FZR1 G2E3 G3BP2 G6PC3 G6PD GAA GAB1 GABARAP GABARAPL1 GABPA GABPB1 GABPB2 GABRA2 GABRB3 GADD45A GADD45G GADD45GIP1 GADL1 GAK
GAL3ST4 GALC GALE GALK2 GALNS GALNT11 GALNT3 GALNT4 GALT GAN GANC GAPVD1 GAR1 GAREM1 GARIN5A GARS1 GAS2 GAS2L1 GASK1B GATA2 GATAD1 GATAD2A GATB GATC GATM
GBA1 GCA GCC2 GCDH GCFC2 GCLC GCLM GCN1 GCNT1 GCSH GDAP1 GDAP2 GDE1 GDF15 GDF5 GDF9 GDPD1 GEMIN2 GEMIN5 GEMIN6 GEMIN7 GEMIN8 GET1 GET3 GET4
GFER GFI1B GFM1 GFM2 GFOD1 GFOD2 GFUS GGA1 GGA2 GGCT GGCX GGNBP2 GGT7 GH2 GHITM GHR GHRHR GID4 GID8 GIGYF2 GIN1 GINM1 GINS1 GINS3 GINS4
GIPC2 GIPR GK5 GLA GLB1L GLCCI1 GLCE GLE1 GLG1 GLIPR1L2 GLIS3 GLMN GLO1 GLOD4 GLP2R GLS GLT8D1 GLT8D2 GLYR1 GM2A GMCL1 GMDS GMEB2 GMNC GMNN
GMPPA GMPR GNA11 GNA13 GNAI2 GNAI3 GNAL GNAO1 GNAQ GNB1 GNB1L GNE GNG5 GNG7 GNL1 GNL2 GNL3 GNMT GNPAT GNPDA2 GNPNAT1 GNPTAB GNPTG GNS GOLGA1
GOLGA4 GOLGA5 GOLGA7 GOLGB1 GOLM2 GOLPH3 GOLPH3L GOLT1A GOLT1B GON4L GOPC GORAB GORASP1 GORASP2 GOSR1 GOT1 GOT1L1 GOT2 GPAA1 GPALPP1 GPAM GPAT3 GPATCH11 GPATCH2 GPATCH3
GPATCH4 GPATCH8 GPBP1 GPBP1L1 GPCPD1 GPHN GPI GPKOW GPN1 GPN2 GPN3 GPR137C GPR146 GPR157 GPR160 GPR176 GPR21 GPR37 GPRASP3 GPRC5A GPS2 GPSM3 GPX1 GRAMD1B GRAMD1C
GRAMD2B GRAP2 GRB2 GRB7 GREB1 GRHL1 GRHL2 GRIK4 GRIN2A GRIPAP1 GRK2 GRK3 GRK4 GRK5 GRK6 GRN GRPEL2 GRSF1 GSK3A GSK3B GSKIP GSPT1 GSR GSS GSTA4
GSTCD GSTP1 GSTZ1 GTF2A1 GTF2A2 GTF2B GTF2E2 GTF2F2 GTF2H1 GTF2H3 GTF2H4 GTF2H5 GTF2I GTF3A GTF3C1 GTF3C2 GTF3C3 GTF3C4 GTF3C5 GTF3C6 GTPBP10 GTPBP2 GTPBP3 GTPBP4 GTPBP6
GTPBP8 GTSE1 GTSF1 GUCD1 GUCY1A2 GUCY1B1 GUF1 GUK1 GUSB GVQW3 GXYLT1 GYG1 GZF1 H1-10 H1-2 H1-3 H1-4 H2AC11 H2AC12 H2AC14 H2AC20 H2AC4 H2AC6 H2AX H2AZ1
H2AZ2 H2BC11 H2BC12 H2BC17 H2BC21 H2BC4 H2BC5 H2BC9 H3-3A H3C1 H4C1 HACD2 HACD3 HACE1 HACL1 HACL2 HADH HADHA HADHB HAGH HAGHL HAMP HARS1 HARS2 HASPIN
HAT1 HAUS1 HAUS2 HAUS3 HAUS4 HAUS5 HAUS6 HAUS8 HAX1 HBEGF HBP1 HBS1L HCFC1R1 HCFC2 HDAC1 HDAC2 HDAC4 HDGF HDHD2 HDHD3 HDIP1 HDLBP HEATR1 HEATR5A HEATR5B
HEBP1 HEBP2 HECA HECTD1 HECTD3 HECTD4 HELB HELQ HEMK1 HEMK2 HENMT1 HERC1 HERC2 HERC3 HERC5 HERPUD1 HES1 HESX1 HEXA HEXD HEXIM1 HGSNAT HIBADH HIBCH HIF1A
HIGD1A HIGD2A HIGD2B HIKESHI HILPDA HINFP HINT1 HINT3 HIPK3 HIRA HIRIP3 HIVEP1 HJURP HK1 HLA-F HLCS HLF HM13 HMBOX1 HMBS HMCN1 HMG20A HMGA1 HMGB1 HMGB2
HMGCL HMGCR HMGCS2 HMGN1 HMGN2 HMGN4 HMGXB3 HMGXB4 HMMR HMOX2 HNF4G HNRNPA0 HNRNPA2B1 HNRNPAB HNRNPC HNRNPD HNRNPDL HNRNPF HNRNPH2 HNRNPH3 HNRNPK HNRNPLL HNRNPM HNRNPR HNRNPU
HNRNPUL1 HOMER1 HOMER2 HOOK1 HOOK2 HOOK3 HOXA4 HOXA6 HPCAL1 HPDL HPF1 HPN HPS3 HPS4 HPS5 HPS6 HRCT1 HS1BP3 HS3ST1 HS3ST4 HSBP1 HSBP1L1 HSD11B1L HSD17B11 HSD17B12
HSD17B14 HSD17B4 HSD17B6 HSDL1 HSDL2 HSF2 HSF2BP HSP90AA1 HSP90AB1 HSP90B1 HSPA13 HSPA14 HSPA1A HSPA1B HSPA1L HSPA2 HSPA4 HSPA4L HSPA5 HSPA9 HSPB1 HSPB6 HSPB9 HSPD1 HSPE1
HSPE1-MOB4 HSPH1 HTD2 HTR3A HTR5A HTT HUS1 HYCC1 HYCC2 HYDIN HYKK IARS1 IBA57 ICAM1 ICE1 ICE2 ID1 IDE IDH1 IDH3A IDH3B IDH3G IDI1 IDNK IER2
IER3IP1 IER5 IFI44L IFI6 IFITM5 IFNAR1 IFNGR1 IFNGR2 IFRD1 IFRD2 IFT122 IFT172 IFT20 IFT25 IFT27 IFT38 IFT43 IFT46 IFT52 IFT54 IFT56 IFT57 IFT70A IFT74 IFT80
IFT88 IFTAP IGFBP3 IGHMBP2 IGLV1-47 IGLV6-57 IGSF11 IGSF9 IK IKBIP IKZF4 IKZF5 IL10RA IL10RB IL12B IL15RA IL17RB IL1R1 IL1RAP IL1RN IL34 IL4I1 IL5 IL5RA IL6ST
ILF3 ILK IMMP1L IMMP2L IMMT IMP3 IMP4 IMPA1 IMPA2 IMPDH2 INAFM1 ING2 ING3 ING4 ING5 INIP INKA1 INKA2 INO80 INO80B INO80B-WBP1 INO80C INO80E INPP4B INPP5B
INPP5F INPP5K INSR INTS1 INTS10 INTS12 INTS13 INTS14 INTS15 INTS2 INTS3 INTS4 INTS5 INTS6 INTS8 INTS9 INTU INVS IP6K1 IP6K2 IPMK IPO11 IPO13 IPO4 IPO7
IPPK IQCB1 IQCC IQCE IQCH IQCN IQGAP1 IQGAP2 IQSEC1 IRAK1BP1 IRAK3 IRAK4 IRF2 IRF2BP2 IRF2BPL IRF3 IRF7 IRGQ IRS2 ISCU ISG20 ISOC1 ISOC2 IST1 ISX
ISY1 ITCH ITFG2 ITGA2 ITGA3 ITGA5 ITGA7 ITGAE ITGAV ITGB1 ITGB1BP1 ITGB2 ITGB3BP ITGB5 ITPRIPL2 ITSN1 IVD JADE1 JAGN1 JAK2 JKAMP JMJD1C JMJD4 JMY JOSD1
JRK JRKL JUN JUNB JUND KANK3 KANSL1L KANSL2 KANSL3 KARS1 KASH5 KAT14 KAT2A KAT5 KAT6A KAT7 KATNAL1 KATNAL2 KATNBL1 KATNIP KAZN KBTBD3 KBTBD4 KBTBD6 KBTBD7
KBTBD8 KCNAB2 KCNB1 KCNE2 KCNH1 KCNH5 KCNH6 KCNIP2 KCNJ6 KCNMB4 KCNN2 KCP KCTD10 KCTD15 KCTD16 KCTD18 KCTD2 KCTD20 KCTD3 KCTD5 KCTD7 KCTD9 KDF1 KDM1A KDM1B
KDM3A KDM3B KDM4A KDM4C KDM4D KDM5A KDM6A KDM7A KDM8 KDSR KGD4 KHDC4 KHDRBS1 KHK KHNYN KIAA0232 KIAA0586 KIAA0753 KIAA0825 KIAA1143 KIAA1191 KIAA1328 KIAA1586 KIAA1671 KIAA1958
KIAA2013 KICS2 KIF11 KIF13A KIF14 KIF15 KIF16B KIF18A KIF18B KIF1B KIF1C KIF20A KIF20B KIF21A KIF22 KIF27 KIF2A KIF2C KIF3A KIF5B KIF6 KIFAP3 KIFBP KIFC1 KIFC2
KIFC3 KIN KIRREL3 KIZ KLC1 KLC4 KLF13 KLF16 KLF3 KLHDC1 KLHDC10 KLHDC3 KLHDC4 KLHL11 KLHL12 KLHL18 KLHL20 KLHL22 KLHL23 KLHL27 KLHL7 KLHL9 KLK2 KLLN KLRC1
KLRG1 KLRG2 KMT2A KMT2C KMT2D KMT2E KMT5C KNL1 KNOP1 KNTC1 KPNA1 KPNA2 KPNA4 KPNA5 KPNA6 KPNB1 KPTN KRABD3 KRAS KRCC1 KRIT1 KRR1 KRT8 KRTCAP2 KTN1
KXD1 KYAT3 L2HGDH L3MBTL2 LACTB LACTB2 LAMA3 LAMB3 LAMP1 LAMTOR1 LAMTOR2 LAMTOR3 LAMTOR4 LAMTOR5 LANCL1 LANCL2 LAPTM4A LARP1 LARP1B LARP4 LARP4B LARP6 LARP7 LARS1 LARS2
LAS1L LASP1 LATS1 LATS2 LBHD1 LCMT1 LCMT2 LCP1 LDAF1 LDAH LDHA LDHB LDHD LDOC1 LEMD2 LEMD3 LEO1 LEPR LETM1 LETMD1 LFNG LGALS1 LGALS3 LGALS8 LGI4
LGMN LIAS LIAT1 LIG1 LIG3 LIG4 LIMA1 LIMD1 LIMK2 LIMS1 LIN28A LIN37 LIN52 LIN54 LIN7C LIN9 LINS1 LIPA LIPT2 LLPH LMAN2L LMBR1 LMBR1L LMBRD1 LMBRD2
LMF2 LMNTD1 LMTK2 LNP1 LNPEP LNX1 LNX2 LOC112694756 LOC441493 LOC645967 LONP1 LONP2 LOX LPCAT3 LPCAT4 LPGAT1 LPIN3 LPXN LRATD1 LRBA LRCH1 LRCH3 LRCH4 LRFN2 LRFN4
LRGUK LRIF1 LRIG1 LRIG2 LRIG3 LRP10 LRP11 LRP12 LRP2BP LRP3 LRP6 LRPPRC LRR1 LRRC1 LRRC23 LRRC27 LRRC28 LRRC37A3 LRRC40 LRRC41 LRRC42 LRRC46 LRRC47 LRRC49 LRRC57
LRRC58 LRRC59 LRRC63 LRRC8B LRRC8C LRRC8D LRRCC1 LRRD1 LRRFIP1 LRRFIP2 LRRIQ3 LRRK1 LRSAM1 LSG1 LSM1 LSM10 LSM11 LSM14B LSM2 LSM4 LSM5 LSM6 LSM7 LSM8 LTA4H
LTAP1 LTB4R LTBR LTN1 LTO1 LTV1 LUC7L LUC7L2 LUZP2 LXN LY6G5C LYAR LYPD5 LYPLA1 LYPLAL1 LYRM2 LYRM4 LYRM7 LYRM9 LYSMD1 LZIC M6PR MACIR MACO1 MACROD1
MACROD2 MAD1L1 MAD2L1 MAD2L1BP MADCAM1 MADD MAEA MAF1 MAFB MAGOH MAGOHB MAIP1 MAJIN MAK16 MALT1 MAML2 MAML3 MAN1A1 MAN1A2 MAN1B1 MAN2A1 MAN2A2 MAN2C1 MANBA MANBAL
MANSC1 MAP1A MAP1LC3B MAP1S MAP2 MAP2K1 MAP2K2 MAP2K4 MAP2K5 MAP2K7 MAP3K1 MAP3K12 MAP3K13 MAP3K14 MAP3K3 MAP3K5 MAP3K6 MAP3K7CL MAP4 MAP4K1 MAP4K3 MAP4K5 MAP7 MAPDA MAPK1
MAPK10 MAPK14 MAPK1IP1L MAPK6 MAPK7 MAPK8IP3 MAPK9 MAPKAP1 MAPKAPK5 MAPKBP1 MAPRE2 MAPT MARCHF4 MARCHF5 MARCHF6 MARCHF8 MARF1 MARK4 MARS1 MARS2 MARVELD1 MARVELD2 MAST1 MAST2 MAST4
MAT2A MATCAP2 MATR3 MAU2 MAVS MAX MAZ MB MBD1 MBD2 MBD3 MBD3L1 MBD4 MBD5 MBIP MBLAC2 MBTD1 MBTPS1 MBTPS2 MC1R MCAT MCC MCCC1 MCEE MCM2
MCM3 MCM3AP MCM4 MCM6 MCM8 MCM9 MCMBP MCMDC2 MCOLN1 MCRIP2 MCU MDC1 MDH1B MDH2 MDM2 MDM4 MDN1 MDP1 ME1 ME3 MEA1 MEAF6 MECR MED1 MED10
MED11 MED12L MED13 MED15 MED17 MED18 MED19 MED20 MED21 MED23 MED25 MED27 MED28 MED29 MED31 MED4 MED6 MED9 MEF2B MEF2C MEGF8 MEIS1 MELK MELTF MEMO1
MEN1 MEPCE MERTK MESD MET METAP1 METAP1D METAP2 METTL1 METTL15 METTL16 METTL18 METTL21A METTL22 METTL23 METTL25 METTL26 METTL2A METTL2B METTL3 METTL4 METTL5 METTL8 METTL9 MFAP1
MFAP3 MFAP3L MFAP5 MFF MFN1 MFN2 MFSD1 MFSD11 MFSD8 MGA MGAT2 MGAT4A MGAT5 MGME1 MGP MGRN1 MGST2 MGST3 MIB1 MIB2 MICAL3 MICOS10 MICOS10-NBL1 MICOS13 MICU1
MICU2 MIER1 MIGA1 MIGA2 MIMS1 MINDY1 MINDY2 MINDY3 MINK1 MINPP1 MIOS MIP MIPEP MIPOL1 MIR1915HG MIS12 MIS18A MIS18BP1 MISFA MISP3 MITD1 MIX23 MKKS MKLN1 MKNK1
MKRN1 MKRN2 MKRN3 MKS1 MLEC MLF1 MLF2 MLH1 MLH3 MLXIP MLYCD MMACHC MMADHC MMP16 MMP7 MMUT MNAT1 MNS1 MNT MOB1A MOB1B MOB4 MOCS2 MOCS3 MOK
MON2 MORC2 MORC3 MORN1 MORN2 MORN3 MORN4 MOSPD2 MPC1 MPC2 MPDZ MPHOSPH10 MPHOSPH8 MPHOSPH9 MPI MPLKIP MPND MPP3 MPRIP MPZL2 MPZL3 MRFAP1L1 MRM1 MRM3 MRO
MROH7 MRPL1 MRPL10 MRPL11 MRPL12 MRPL13 MRPL14 MRPL15 MRPL16 MRPL17 MRPL18 MRPL19 MRPL2 MRPL20 MRPL21 MRPL22 MRPL24 MRPL27 MRPL3 MRPL30 MRPL33 MRPL34 MRPL35 MRPL36 MRPL37
MRPL38 MRPL39 MRPL4 MRPL40 MRPL41 MRPL42 MRPL44 MRPL45 MRPL46 MRPL47 MRPL48 MRPL49 MRPL50 MRPL52 MRPL53 MRPL54 MRPL55 MRPL57 MRPL58 MRPL9 MRPS10 MRPS11 MRPS12 MRPS14 MRPS15
MRPS16 MRPS17 MRPS18B MRPS18C MRPS21 MRPS22 MRPS23 MRPS24 MRPS25 MRPS27 MRPS28 MRPS31 MRPS33 MRPS34 MRPS35 MRPS6 MRPS7 MRRF MRS2 MRTFA MRTO4 MSANTD4 MSH3 MSH4 MSL2
MSMO1 MSRA MSRB2 MST1 MT-CO1 MT-CYB MT-ND1 MT-ND2 MT-ND4 MT-ND5 MT-ND6 MT1G MT1H MT1X MT2A MTARC2 MTBP MTCH1 MTCH2 MTCL1 MTCL2 MTCP1 MTERF1 MTERF2 MTERF3
MTERF4 MTF1 MTF2 MTFP1 MTFR1 MTFR1L MTFR2 MTG1 MTG2 MTHFD1 MTHFD1L MTHFD2L MTHFR MTHFS MTHFSD MTIF2 MTIF3 MTLN MTMR12 MTMR14 MTMR2 MTMR4 MTMR9 MTNAP1 MTOR
MTPAP MTPN MTR MTRES1 MTREX MTRF1 MTRFR MTRNR2L1 MTRR MTSS1 MTTP MTUS1 MUL1 MUTYH MVB12A MVD MVK MXD1 MXI1 MYADM MYBBP1A MYBL1 MYCBP MYCBP2 MYG1
